GO term: methionyl-tRNA aminoacylation
Species: Canis lupus familiaris
Database: Gene Ontology annotations
Description: The process of coupling methionine to methionyl-tRNA, catalyzed by methionyl-tRNA synthetase. The methionyl-tRNA synthetase is a class-I synthetase. The activated amino acid is transferred to the 2'-OH group of a methionine-accetping tRNA. The 2'-O-aminoacyl-tRNA will ultimately migrate to the 3' position via transesterification.
Identifier: GO:0006431
Parent terms: is a tRNA aminoacylation for protein translation
Aspect: biological process
Evidence codes: IBA biological aspect of ancestor; IEA electronic annotation

Genes annotated directly (2):
- MARS1 (methionyl-tRNA synthetase 1): involved in, IEA; IBA
- MARS2 (methionyl-tRNA synthetase 2, mitochondrial): involved in, IEA; IBA
